anterior segment dysgenesis 6
Mus musculus, Alliance of Genome Resources disease annotations

An anterior segment dysgenesis that has material basis in compound heterozygous mutation in the CYP1B1 gene on chromosome 2p22.

Identifier: DOID:0080611
Synonyms: anterior segment dysgenesis 6, multiple subtypes; ASGD6
Parent terms: is a anterior segment dysgenesis
Evidence codes: IEA electronic annotation

Associated genes (1):
- Cyp1b1 (cytochrome P450, family 1, subfamily b, polypeptide 1): implicated via orthology, IEA based on CYP1B1 (Hsa)
